Set: Fatal Familial Insomnia
Species: Homo sapiens
Database: Harmonizome dataset DisGeNET Gene-Disease Associations
Description: OMIM mapping confirmed by DO. [SN]. (Human Disease Ontology, DOID_0050433)
Link: https://www.disgenet.org/browser/0/1/0/C0206042
Set type: disease
Association: gene-disease associations curated from genetic association studies
Measurement: genetic association by data aggregation from genome-wide association and other genetic association studies

Genes (24):
ABCB6, AQP1, C4BPA, CARD14, CHI3L1, CSNK2A2, GFAP, GH1, GLS, MDH1, MLKL, MPRIP, MT-CO2, NDUFB8, PRDX2, PRL, PRNP, RASA2, RIPK3, RYR2, SDHB, TSPO, UQCRC2, ZBTB38
